Organism: Homo sapiens
Source: Enrichr library DisGeNET
Set type: genes associated with a disease
Resource: https://www.disgenet.org

Genes (40):
- RECQL4 (RecQ like helicase 4)
- TNFRSF11A (TNF receptor superfamily member 11a)
- RPGRIP1L (RPGRIP1 like)
- TNFSF11 (TNF superfamily member 11)
- LMBR1 (limb development membrane protein 1)
- TMEM216 (transmembrane protein 216)
- BMPR1B (bone morphogenetic protein receptor type 1B)
- NFIX (nuclear factor I X)
- PCYT1A (phosphate cytidylyltransferase 1A, choline)
- MKS1 (MKS transition zone complex subunit 1)
- LBR (lamin B receptor)
- PLOD2 (procollagen-lysine,2-oxoglutarate 5-dioxygenase 2)
- CLCN7 (Cl-/H+ antiporter 7)
- PYCR1 (pyrroline-5-carboxylate reductase 1)
- MAP3K7 (mitogen-activated protein kinase kinase kinase 7)
- PTH1R (parathyroid hormone 1 receptor)
- FGFR3 (fibroblast growth factor receptor 3)
- SEC24D (SEC24 homolog D, COPII component)
- B4GALT7 (beta-1,4-galactosyltransferase 7)
- SLC26A2 (solute carrier family 26 member 2)
- DYNC2H1 (dynein cytoplasmic 2 heavy chain 1)
- WDR35 (WD repeat domain 35)
- FLNA (filamin A)
- MMP13 (matrix metallopeptidase 13)
- HSPG2 (heparan sulfate proteoglycan 2)
- TNFRSF11B (TNF receptor superfamily member 11b)
- ESCO2 (establishment of sister chromatid cohesion N-acetyltransferase 2)
- NPR2 (natriuretic peptide receptor 2)
- SH3PXD2B (SH3 and PX domains 2B)
- FGFR1 (fibroblast growth factor receptor 1)
- SHH (sonic hedgehog signaling molecule)
- PTPN11 (protein tyrosine phosphatase non-receptor type 11)
- TCIRG1 (T cell immune regulator 1, ATPase H+ transporting V0 subunit a3)
- MMP9 (matrix metallopeptidase 9)
- TBXAS1 (thromboxane A synthase 1)
- P4HB (prolyl 4-hydroxylase subunit beta)
- SHOX (SHOX homeobox)
- SNX10 (sorting nexin 10)
- ANO5 (anoctamin 5)
- GDF5 (growth differentiation factor 5)

Gene list: Bowing of the long bones
